Organism: Homo sapiens
Source: Gene Ontology annotations
Aspect: biological process
Evidence codes: IEA electronic annotation

Genes annotated directly (2):
- RAB3A (RAB3A, member RAS oncogene family): involved in, IEA
- STXBP1 (syntaxin binding protein 1): involved in, IEA

GO term: evoked neurotransmitter secretion
Neurotransmitter secretion that occurs in the presence of the action of a secretagogue or a presynaptic action potential.
Identifier: GO:0061670
Synonyms: stimulus-dependant neurotransmitter secretion
Parent terms: is a neurotransmitter secretion
